HIST1H4G
Homo sapiens, miEAA, miRTarBase mature

microRNAs (5):
- hsa-miR-3176
- hsa-miR-3922-3p
- hsa-miR-4757-5p
- hsa-miR-6744-3p
- hsa-miR-6878-3p
